# PMC6547541-13059 2019 1713 MOESM2 ESM.xlsx-PageRank UP-Unnamed 19

Organism: Homo sapiens
Source: Enrichr library Rummagene signatures
Set type: gene sets mined from supplementary tables of open-access papers
Resource: https://rummagene.com/

Labelled up (108):
MTPAP, LGALS9, NPM1, FZD8, PTGIS, PPP1CA, PF4, HAX1, PF4V1, USP2, PRR16, FOXP2, NDN, RORB, HNF4G, RAB26, SRF, NEUROD1, MAPK8IP1, MAGEL2, DDR2, GRB7, PRKD1, POLR2I, CNTN1,
PHB2, TCF7, TLR4, ZFP36L2, TBL1X, TAGLN3, ENG, SLIT3, SRY, TEAD3, MEIS3P2, LDB2, TWIST1, NKX2-2, POU2F3, TSPYL2, TMSB4X, INSM1, PSMC2, RGMA, NUP93, STK40, TCEAL3, MEF2C, ELOB,
NCK2, TXN, NGF, TSHZ1, SLC38A3, MEIS3, NR6A1, HLX, TLE2, TAF9, PRKACA, TRIM6, KLF9, CCNQ, PIK3R2, VWC2L, NR0B1, VGLL3, MAP2K5, THRSP, TCEAL1, MED19, SUSD4, RPS6KA5, PSMB5,
NRARP, TCEAL5, HSPA5, LGALS9B, OSR2, HAND2, PSME1, SOX12, TRIP6, SNAI2, TCF21, NDUFA13, TBL1Y, MEIS3P1, SSBP4, EDNRB, PHF1, SERPINE2, DBP, NPAS3, F2R, ZFHX4, HEY1, FGF7, HYAL2,
DDX1, PAX6, YBX1, MAPRE3, INS, POLR1C, LGALS9C, TXK

Study: PMC6547541
